Mycobacterium malmoense: curated Gene Ontology annotations
Source: UniProt-GOA
Evidence codes: ISS sequence or structural similarity

cytoplasm (cellular component, GO:0005737)
- gyrA (DNA gyrase subunit A): located in, ISS
